chromosome 1q21.1 deletion syndrome
Homo sapiens, Rat Genome Database disease ontology annotations

A chromosomal deletion syndrome that has material basis in a contiguous deletion of the 1q21.1 region on chromosome 1 and is characterized by an increases the risk of delayed development, intellectual disability, physical abnormalities, and neurological and psychiatric problems.

Identifier: DOID:0060411
Synonyms: 1q21.1 contiguous gene deletion; 1q21.1 Deletion; 1q21.1 Microdeletion; 1q21.1 microdeletion syndrome; chromosome 1q21.1 deletion syndrome, 1.35-Mb
Parent terms: is a chromosomal deletion syndrome; is a Macrocephaly; is a Multiple Abnormalities
Evidence codes: EXP inferred from experiment; IAGP association of genotype and phenotype

Genes annotated directly (2):
- GJA5 (gap junction protein alpha 5): EXP from CTD
- GJA8 (gap junction protein alpha 8): EXP from CTD; IAGP from ClinVar PMID:25741868
